Organism: Caenorhabditis elegans
Source: Gene Ontology annotations
Aspect: biological process
Evidence codes: IBA biological aspect of ancestor; IGI genetic interaction; IMP mutant phenotype

Genes annotated directly (7):
- aak-1 (5'-AMP-activated protein kinase catalytic subunit alpha-1): involved in, IGI with daf-2, daf-18, aak-2 PMID:16407400; IGI with daf-2, aak-2 PMID:16407400
- cul-1 (Cullin-1): involved in, IMP PMID:8681378
- lin-23 (F-box domain-containing protein;F-box/WD repeat-containing protein lin-23): involved in, IMP PMID:11060233; IMP PMID:15082545
- nfm-1 (FERM domain-containing protein): involved in, IBA
- puf-6 (Pumilio domain-containing protein 6): involved in, IMP PMID:10518502
- sav-1 (Protein salvador homolog 1): involved in, IBA
- skr-2 (Skp1-related protein): involved in, IMP PMID:11864567

Further genes annotated to more specific terms (1):
pop-1

GO term: negative regulation of cell population proliferation
Any process that stops, prevents or reduces the rate or extent of cell proliferation.
Identifier: GO:0008285
Synonyms: down regulation of cell proliferation; down-regulation of cell proliferation; downregulation of cell proliferation
Parent terms: is a regulation of cell population proliferation; is a negative regulation of cellular process
Regulates: negatively regulates cell population proliferation
Child terms with annotated genes: negative regulation of stem cell proliferation (1)
